Organism: Homo sapiens
Source: DSigDB
Evidence: PubChem bioassay activity

Targets (2):
- HPGD (15-hydroxyprostaglandin dehydrogenase): Potency 5.6234 uM
- NFE2L2 (NFE2 like bZIP transcription factor 2): Potency 42.1632 uM

Compound: 2,4,5-TRICHLOROPHENOL
